Disease: mitochondrial complex IV deficiency nuclear type 16
Species: Rattus norvegicus
Database: Rat Genome Database disease ontology annotations
Description: A COX deficiency, benign infantile mitochondrial myopathy that has material basis in homozygous mutation in the COX4I1 gene on chromosome 16q24.1.
Identifier: DOID:0070501
Synonyms: COX4I1-RELATED CONDITION; MC4DN16
Parent terms: is a autosomal recessive disease; is a COX deficiency, benign infantile mitochondrial myopathy
Evidence codes: ISO sequence orthology

Genes annotated directly (1):
- Cox4i1 (cytochrome c oxidase subunit 4i1): ISO from OMIM; ISO from ClinVar PMID:25741868
